Organism: Caenorhabditis elegans
Source: Gene Ontology annotations
Aspect: biological process
Evidence codes: IGI genetic interaction; IMP mutant phenotype

Genes annotated directly (10):
- meg-3 (uncharacterized protein): involved in, IGI with mbk-2, meg-4 PMID:25535836; IGI with pptr-1 (happens during establishment of cell polarity; occurs in P0) PMID:25535836; IGI with meg-4 (occurs in Psub1; occurs in Psub2; occurs in Psub3; occurs in Psub4) PMID:25535836
- ekl-1 (Tudor domain-containing protein): involved in, IMP PMID:28182654
- pptr-2 (Serine/threonine protein phosphatase 2A regulatory subunit): involved in, IGI with pptr-1 (happens during establishment of cell polarity; occurs in P0) PMID:25535836
- elli-1 (Enlarged germline granules protein 1): involved in, IMP PMID:28182654
- csr-1 (Piwi domain-containing protein): involved in, IMP PMID:28182654
- meg-4 (J domain-containing protein): involved in, IGI with meg-3 (occurs in Psub1; occurs in Psub2; occurs in Psub3; occurs in Psub4) PMID:25535836; IGI with meg-3, mbk-2 PMID:25535836
- drh-3 (Helicase ATP-binding domain-containing protein): involved in, IMP PMID:28182654
- sir-2.4 (NAD-dependent protein deacetylase sir-2.4): involved in, IMP (happens during response to heat) PMID:24013546
- ego-1 (RNA-directed RNA polymerase): involved in, IMP PMID:28182654
- pptr-1 (Serine/threonine-protein phosphatase 2A regulatory subunit pptr-1): involved in, IGI with meg-3 PMID:25535836; IGI with pptr-2 (happens during establishment of cell polarity; occurs in P0) PMID:25535836; IGI with meg-1 PMID:25535836; IMP (happens during establishment of cell polarity; occurs in P0) PMID:25535836

GO term: P granule assembly
The aggregation, arrangement and bonding together of a set of components to form a P granule.
Identifier: GO:1903863
Synonyms: germline granule assembly; germline granule formation; P granule formation; polar granule assembly; polar granule formation
Parent terms: is a P granule organization; is a membraneless organelle assembly
